Gene list: germ-band extension (GO:0007377)
Species: Drosophila melanogaster
Database: FlyEnrichr library GO Biological Process 2018
Set type: genes annotated to a Gene Ontology biological process

Genes (10):
5-HT2A, baz, cad, eve, mys, Ptp61F, Rho1, RhoGEF2, run, xit
